Organism: Mus musculus
Source: miEAA, GO Annotations indirect mature

microRNAs (177):
mmu-let-7b-5p, mmu-miR-101a-3p, mmu-miR-101b-3p, mmu-miR-106a-5p, mmu-miR-107-3p, mmu-miR-1187, mmu-miR-1191a, mmu-miR-1192, mmu-miR-1195, mmu-miR-1198-5p, mmu-miR-1199-5p, mmu-miR-124-3p, mmu-miR-125b-5p, mmu-miR-126a-5p, mmu-miR-128-3p, mmu-miR-129-1-3p, mmu-miR-129-2-3p, mmu-miR-129-5p, mmu-miR-132-3p, mmu-miR-136-5p, mmu-miR-138-5p, mmu-miR-139-5p, mmu-miR-144-3p, mmu-miR-146b-5p, mmu-miR-149-5p,
mmu-miR-155-5p, mmu-miR-15a-5p, mmu-miR-17-3p, mmu-miR-17-5p, mmu-miR-181a-5p, mmu-miR-181b-5p, mmu-miR-181c-5p, mmu-miR-181d-5p, mmu-miR-184-3p, mmu-miR-185-5p, mmu-miR-1896, mmu-miR-1903, mmu-miR-1905, mmu-miR-190a-5p, mmu-miR-1933-5p, mmu-miR-1943-5p, mmu-miR-1948-3p, mmu-miR-195a-5p, mmu-miR-1983, mmu-miR-199a-5p, mmu-miR-1a-3p, mmu-miR-1b-5p, mmu-miR-200a-3p, mmu-miR-203-3p, mmu-miR-204-5p,
mmu-miR-205-5p, mmu-miR-206-3p, mmu-miR-20a-5p, mmu-miR-20b-5p, mmu-miR-210-3p, mmu-miR-211-5p, mmu-miR-214-3p, mmu-miR-217-5p, mmu-miR-218-5p, mmu-miR-22-3p, mmu-miR-223-3p, mmu-miR-23a-3p, mmu-miR-24-3p, mmu-miR-26a-5p, mmu-miR-290a-5p, mmu-miR-292a-5p, mmu-miR-297a-5p, mmu-miR-297b-3p, mmu-miR-29b-3p, mmu-miR-301b-3p, mmu-miR-3061-3p, mmu-miR-3064-5p, mmu-miR-3065-5p, mmu-miR-3073a-3p, mmu-miR-3082-5p,
mmu-miR-3085-3p, mmu-miR-3087-3p, mmu-miR-3089-5p, mmu-miR-30a-5p, mmu-miR-30b-5p, mmu-miR-30c-5p, mmu-miR-30d-5p, mmu-miR-30e-5p, mmu-miR-31-5p, mmu-miR-3110-5p, mmu-miR-323-3p, mmu-miR-324-3p, mmu-miR-329-3p, mmu-miR-335-3p, mmu-miR-339-5p, mmu-miR-342-3p, mmu-miR-344-3p, mmu-miR-344d-3p, mmu-miR-344e-3p, mmu-miR-3470b, mmu-miR-3471, mmu-miR-3473a, mmu-miR-3473c, mmu-miR-3473d, mmu-miR-3474,
mmu-miR-34a-5p, mmu-miR-34b-5p, mmu-miR-362-3p, mmu-miR-362-5p, mmu-miR-369-3p, mmu-miR-374b-5p, mmu-miR-377-3p, mmu-miR-384-5p, mmu-miR-410-3p, mmu-miR-412-3p, mmu-miR-425-5p, mmu-miR-431-5p, mmu-miR-448-5p, mmu-miR-465a-5p, mmu-miR-465b-5p, mmu-miR-465c-5p, mmu-miR-466a-3p, mmu-miR-466a-5p, mmu-miR-466b-3p, mmu-miR-466c-3p, mmu-miR-466d-3p, mmu-miR-466d-5p, mmu-miR-466e-3p, mmu-miR-466e-5p, mmu-miR-466f-3p,
mmu-miR-466h-5p, mmu-miR-466i-3p, mmu-miR-466i-5p, mmu-miR-466j, mmu-miR-466k, mmu-miR-466l-3p, mmu-miR-466l-5p, mmu-miR-466m-3p, mmu-miR-466m-5p, mmu-miR-466n-5p, mmu-miR-466o-3p, mmu-miR-466p-3p, mmu-miR-466p-5p, mmu-miR-466q, mmu-miR-467f, mmu-miR-467g, mmu-miR-495-3p, mmu-miR-501-5p, mmu-miR-509-5p, mmu-miR-5098, mmu-miR-5101, mmu-miR-511-3p, mmu-miR-5116, mmu-miR-5125, mmu-miR-5135,
mmu-miR-541-5p, mmu-miR-543-3p, mmu-miR-582-5p, mmu-miR-590-3p, mmu-miR-615-5p, mmu-miR-669c-3p, mmu-miR-669e-5p, mmu-miR-669f-3p, mmu-miR-669m-5p, mmu-miR-674-5p, mmu-miR-6902-3p, mmu-miR-694, mmu-miR-6951-3p, mmu-miR-697, mmu-miR-7008-3p, mmu-miR-7026-3p, mmu-miR-709, mmu-miR-7116-3p, mmu-miR-759, mmu-miR-7650-3p, mmu-miR-7b-5p, mmu-miR-882, mmu-miR-883a-3p, mmu-miR-883a-5p, mmu-miR-883b-3p,
mmu-miR-9-5p, mmu-miR-92a-3p

microRNA set: p53 binding (GO:0002039)
